Gene list: PMC9700786-41467 2022 34980 MOESM5 ESM.xlsx-Full Length CHK2 Kinase Screen-Replicate 1 CHEK2
Species: Homo sapiens
Database: Enrichr library Rummagene kinases
Study: PMC9700786
Set type: gene sets mined from supplementary tables of open-access papers
Resource: https://rummagene.com/

Genes (152):
ABCC1, AHCYL2, APBA1, APC2, ATP2B1, BEND3, BIN2, BNIP2, BPGM, BPTF, BRPF1, BTN2A1, BTN2A2, BTN2A3P, CARD11, CD33, CD68, CEP131, CEP95, CERT1, CLASP1, CLASP2, CNNM4, CPSF4, CWC22,
DCBLD1, DCBLD2, DNMBP, DOCK2, DVL3, EEFSEC, EIF3A, EMCN, EPS8, FAM47A, FAM47B, FAM47C, FAM47DP, FAM53B, FGFR2, FRMD6, FZR1, GABRA4, GIGYF1, GPBP1L1, GRIP1, GTF2E2, HEATR5B, HECTD4, HEG1,
HIVEP3, IRS2, ITGB1BP1, JPT1, KIAA1217, KIAA1614, KIF20B, KIN, KMT2A, KNL1, LNX1, LRP12, MAGI1, MARK2, MB21D2, MBNL1, MCC, MCPH1, MDM4, MFF, MLX, MPHOSPH9, MTCL2, NDRG1, NDRG2,
NDRG4, NHSL3, NOC3L, NT5C2, OPTN, PCTP, PDE4D, PFKFB3, PHIP, PI4KA, PIK3R1, PITPNM2, PITPNM3, PLCB3, PLEKHA2, PLEKHA5, PLEKHG1, PLK2, PLK4, PPP1R12C, PPP4R4, PSD2, PSMB10, PVR, RBBP6,
REPS1, RIMS2, RIPOR2, SCEL, SCLT1, SEMA6A, SH2D4A, SHROOM3, SIGLEC6, SIPA1L1, SLAMF1, SLC6A16, SORBS1, SPEN, SPRY2, SRCIN1, SRGAP1, SRRM2, SSH1, STYX, TBC1D22B, TCF12, THSD1, TMEM151B, TMEM225,
TRAPPC14, UBE2J1, USP54, USP8, VPS51, VWA3A, XIRP2, ZBTB20, ZBTB6, ZC3H13, ZFP90, ZIC1, ZNF124, ZNF136, ZNF251, ZNF266, ZNF486, ZNF506, ZNF561, ZNF562, ZNF652, ZNF670, ZNF679, ZNF722, ZNF735,
ZNF768, ZSCAN21
